Organism: Homo sapiens
Source: Enrichr library Rummagene transcription factors
Set type: gene sets mined from supplementary tables of open-access papers
Resource: https://rummagene.com/

Genes (404):
ABCA1 ABCB10 ABHD12 ACACB ACSL3 ADGRL2 ADPGK ADRA2A ADRB2 AGO2 AGTR1 AGTRAP AHR AK8 AKAP12 ALCAM ALG10 ALG10B ARFGEF2 ARHGEF2 ARL4A ARMH3 ASAP1 ATP12A ATP1A2
ATXN1 AUTS2 BAIAP2L1 BCAR3 BCAS3 BLM BPGM BRINP3 CAMK2D CCDC28B CCNG2 CCT6B CD46 CD47 CDC14B CDC14C CDH7 CEBPD CEMIP2 CEP57 CHAC2 CHODL CHST15 CLDN14 CLEC18A
CLEC18B CLEC18C CLMN CLN8 CLSTN3 CMTM7 CNNM2 CP CRACD CRBN CSRNP3 CTH CTNNAL1 CTNND2 CTSO CTSZ DCTD DCTN6 DDC DDX55 DENND1B DERL1 DGKG DHX36 DIABLO
DIP2B DLD DLG2 DNAH14 DOP1B DTNBP1 DUSP10 DUSP23 DUT DYNLL2 EBF2 EBPL EDARADD EDIL3 EEF2K ELAC2 ELF3 ELF5 EML1 ENTPD4 EPDR1 EPHA3 EPHX1 ERP27 ETNK1
ETV5 EXOC2 EXTL3 FAM110B FAM174B FAM178B FAM20B FAM81A FBXO28 FECH FHOD3 FIG4 FOXC1 FOXO3 FOXP1 FRAS1 FRMD4A FSCN1 GABRB3 GATAD2B GCNT1 GLI3 GOLGA4 GOLGB1 GOLT1A
GPR26 GPR63 GPRC5A GRAMD1C GRHL2 GRM3 GTF3C4 HACD2 HCN1 HK1 HMGCS2 HNF4G HNRNPD HOPX HSD17B3 ICA1 ID4 IER5 IGF1 IGFBP3 IGFBP7 IL10 INPP4B IRS2 IRX3
IZUMO2 JDP2 JPH1 KCNK2 KCNMA1 KIAA0319 KIAA0586 KIF1B KIF24 KRT18 KRT19 LAMP3 LARGE1 LARP6 LCORL LGALS8 LHX9 LMTK2 LPGAT1 LRMDA LRRC49 LYSMD1 LYSMD2 MAF MAFB
MAP2K6 MAPK13 MARS2 MATN2 MATR3 MBOAT2 MCM2 MDFIC MEX3C MINDY1 MINDY4 MKLN1 MMAB MMP16 MPZL1 MRFAP1 MRFAP1L1 MRPL19 MSI1 MSL3 MSR1 MTARC1 MTERF1 MTHFS MTMR9
MTSS1 MYH15 MYO6 N4BP1 NACA NAMPT NCALD NCOA2 NDRG1 NECAB1 NECTIN3 NECTIN4 NEDD1 NEDD4L NEK10 NELFCD NFKBIZ NID1 NKX3-1 NLGN1 NMNAT3 NOCT NPHS2 NPR3 NPY
NR3C2 NSD3 NT5DC3 NTS NUCB2 NUDT7 NUP35 OCLN OSBPL10 PACC1 PACSIN2 PAG1 PBX1 PCP4 PCTP PDCL3 PDE6B PELI2 PEX3 PFKFB2 PFKP PHF21A PIP4K2C PIP4P2 PLA2G4A
PLEKHA2 PLPP3 PLXNA2 POLL PPIC PPP1R12A PPP1R3B PPP2R2A PPP2R5A PPTC7 PREX2 PRIM2 PRKAG2 PRKAR1A PRPS1L1 PSD3 PTGER4 PTGS2 PTK2B PTPRR PUS1 PXYLP1 PYCR2 QKI QSOX1
RAB11FIP2 RABEP1 RAD54L2 RAPGEF2 RASSF5 RBM18 RETREG1 RFTN1 RFWD3 RGS2 RGS20 RHOU RIPOR2 RIT1 RNF150 RNF20 RNF220 RNF24 ROBO1 RPAP3 RPL32 RPRD2 RPS6KC1 RTN1 RTN4
S100A6 SAMD5 SCAND1 SCIN SCNM1 SELENBP1 SEMA3C SEMA3D SEMA4F SEMA6D SENP6 SH3BP5L SH3PXD2A SHC1 SHOX2 SINHCAF SKA1 SLC16A7 SLC17A4 SLC25A37 SLC38A4 SLC45A1 SLC45A3 SLC45A4 SLC60A1
SLC6A15 SLFN11 SLFN13 SMAD3 SMYD2 SMYD3 SNAP23 SNX4 SOCS2 SORL1 SPATA6 SPOCK1 SPOCK3 SRD5A3 SRPK1 SRPRB ST3GAL1 ST3GAL5 STK38L SYBU TAF1A TAFA2 TBL1XR1 TCHP TCIM
TEAD3 TFB1M TGFBR3 THBS1 TMC1 TMEM39A TMEM45B TNFSF4 TNS3 TOB1 TOM1L1 TOR1AIP2 TOX TPK1 TRAK1 TRERF1 TRIM24 TSEN15 TSPAN5 TSPAN8 TWIST1 TXNDC11 UACA UBE2H UBE2Q1
UBE3C UGP2 UHMK1 UPP1 UTRN VAV3 VGF VPS37D WDFY1 WNT10B WNT3A WSB1 WWC1 WWP2 XPO1 XPR1 YAE1 ZBED6 ZBTB10 ZBTB20 ZC3H15 ZCCHC17 ZFP36L1 ZNF268 ZNF385A
ZNF484 ZNF618 ZNF777 ZPLD1

Gene list: PMC5444746-oncotarget-08-30328-s002.xlsx-SI02 Gene Symbols-421 ChIP-Seq H3K9me1 2 AR Differential Expression Upon KDM3A Or AR Knockdown AR
Study: PMC5444746
